# hpse

Organism: Homo sapiens
Source: Harmonizome dataset GeneRIF Biological Term Annotations
Set type: biological term
Association: gene-biological term associations from literature-supported statements describing functions of genes
Measurement: association by literature curation

heparanase. Heparan sulfate proteoglycans are major components of the basement membrane and extracellular matrix. The protein encoded by this gene is an enzyme that cleaves heparan sulfate proteoglycans to permit cell movement through remodeling of the extracellular matrix. In addition, this cleavage can release bioactive molecules from the extracellular matrix. Several transcript variants encoding different isoforms have been found for this gene. [provided by RefSeq, Sep 2011] (NCBI Entrez Gene Database, 10855)

Genes (11):
- ERBB2 (erb-b2 receptor tyrosine kinase 2)
- HIF1A (hypoxia inducible factor 1 subunit alpha)
- HPSE (heparanase)
- HPSE2 (heparanase 2 (inactive))
- MIR1258 (microRNA 1258)
- SDC1 (syndecan 1)
- TFAP2C (transcription factor AP-2 gamma)
- TGFB1 (transforming growth factor beta 1)
- USF1 (upstream transcription factor 1)
- USF2 (upstream transcription factor 2, c-fos interacting)
- VEGFA (vascular endothelial growth factor A)
